peroxisome signal sequence receptor activity
Candida tropicalis MYA-3404, Gene Ontology annotations

Binding to a peroxisomal targeting sequence, a short stretch of amino acids found in a protein that acts as a signal to localize the protein to the peroxisome.

Identifier: GO:0000268
Synonyms: PTS receptor
Parent terms: is a signal sequence receptor activity
Aspect: molecular function
Evidence codes: IEA electronic annotation

Genes annotated directly (2):
- CTRG_05804 (uncharacterized protein): enables, IEA
- PEX7 (Pex7p): enables, IEA
